microRNA set: GMCL1
Species: Homo sapiens
Database: miEAA, NPInter mature

microRNAs (10):
hsa-miR-130a-3p, hsa-miR-205-5p, hsa-miR-223-3p, hsa-miR-23a-3p, hsa-miR-23b-3p, hsa-miR-23c, hsa-miR-375-3p, hsa-miR-452-3p, hsa-miR-4676-3p, hsa-miR-892c-3p
